# Elevated expression in Podocytes (cell type) (part 2 of 2)

Organism: Homo sapiens
Source: Human Protein Atlas

Genes, continued:
- NELL1: (cell type enhanced, 257.6 nCPM)
- ADGRL1: (cell type enhanced, 20.6 nCPM)
- TOPORS (TOP1 binding arginine/serine rich protein, E3 ubiquitin ligase): (cell type enhanced, 24.8 nCPM)
- TJP1: (cell type enhanced, 1678.9 nCPM)
- BCAP29: (cell type enhanced, 49.6 nCPM)
- GOLGA6L4: (cell type enhanced, 3.6 nCPM)
- RBMS1: (cell type enhanced, 1015.9 nCPM)
- NUPR1: (cell type enhanced, 49.6 nCPM)
- TENM3: (cell type enhanced, 821.0 nCPM)
- GOLGA8N: (cell type enhanced, 12.6 nCPM)
- ZC3H11B: (group enriched, 6.7 nCPM)
- NFKBIL1: (cell type enhanced, 6.7 nCPM)
- TRAF5: (cell type enhanced, 110.7 nCPM)
- ENTREP3: (cell type enhanced, 5.2 nCPM)
- DCAF7: (cell type enhanced, 69.2 nCPM)
- TAPBP: (cell type enhanced, 95.5 nCPM)
- TNFRSF14: (cell type enhanced, 28.1 nCPM)
- ZNF804A: (cell type enhanced, 832.6 nCPM)
- LY6E: (cell type enhanced, 18.3 nCPM)
- PCGF2: (cell type enhanced, 8.8 nCPM)
- POLR3E: (cell type enhanced, 25.3 nCPM)
- RNASEH1: (cell type enhanced, 2.8 nCPM)
- ZNF707: (cell type enhanced, 9.3 nCPM)
- CDC42EP3: (cell type enhanced, 296.3 nCPM)
- LINC02210-CRHR1: (group enriched, 29.7 nCPM)
- MAPT: (group enriched, 104.3 nCPM)
- ANKRD30B: (cell type enhanced, 13.9 nCPM)
- SEMA3B: (cell type enhanced, 136.0 nCPM)
- MRM1: (cell type enhanced, 4.4 nCPM)
- OTUD1: (cell type enhanced, 9.5 nCPM)
- SMCR8 (SMCR8-C9orf72 complex subunit): (cell type enhanced, 7.7 nCPM)
- TRAPPC10: (cell type enhanced, 256.0 nCPM)
- CCDC71L: (cell type enhanced, 5.2 nCPM)
- DCAF15 (DDB1 and CUL4 associated factor 15): (cell type enhanced, 8.3 nCPM)
- SBSPON: (cell type enhanced, 314.6 nCPM)
- ARMCX6 (armadillo repeat containing X-linked 6): (cell type enhanced, 9.8 nCPM)
- RNF229: (cell type enhanced, 10.3 nCPM)
- CLDN12 (claudin 12): (cell type enhanced, 31.2 nCPM)
- LRP11: (cell type enhanced, 84.7 nCPM)
- CLK2: (cell type enhanced, 19.1 nCPM)
- FMN2 (formin 2): (cell type enhanced, 1883.6 nCPM)
- ZDHHC6: (cell type enriched, 901.5 nCPM)
- CFH: (cell type enhanced, 64.8 nCPM)
- LENG9: (cell type enhanced, 5.9 nCPM)
- CTTNBP2: (cell type enhanced, 315.9 nCPM)
- ZFHX2: (cell type enhanced, 85.9 nCPM)
- CR1L: (cell type enhanced, 27.1 nCPM)
- HSPA12A: (cell type enhanced, 322.6 nCPM)
- ENPEP: (group enriched, 1667.1 nCPM)
- STON1-GTF2A1L: (cell type enhanced, 65.3 nCPM)
- SRGAP2: (group enriched, 1255.4 nCPM)
- SESN2 (sestrin 2): (cell type enhanced, 12.1 nCPM)
- DLG5: (cell type enhanced, 243.4 nCPM)
- NPIPB12: (group enriched, 1.8 nCPM)
- HS3ST3B1: (cell type enhanced, 109.2 nCPM)
- ZNF623: (cell type enhanced, 14.7 nCPM)
- KCNMB3: (cell type enhanced, 30.5 nCPM)
- ADORA1 (adenosine A1 receptor): (cell type enhanced, 138.9 nCPM)
- MMP28: (cell type enhanced, 50.1 nCPM)
- L3MBTL1: (cell type enhanced, 24.8 nCPM)
- SMARCC2: (cell type enhanced, 64.8 nCPM)
- ANKRD44: (cell type enhanced, 727.1 nCPM)
- FAM50B: (cell type enhanced, 1.0 nCPM)
- PARN: (cell type enhanced, 101.7 nCPM)
- ATF6B: (cell type enhanced, 27.6 nCPM)
- SHISA3 (shisa family member 3): (cell type enhanced, 17.6 nCPM)
- LINGO1: (cell type enhanced, 287.3 nCPM)
- TRIB2: (cell type enhanced, 119.8 nCPM)
- PSKH2 (protein serine kinase H2): (cell type enhanced, 3.4 nCPM)
- FOXL1: (cell type enhanced, 7.2 nCPM)
- NRL: (cell type enhanced, 5.7 nCPM)
- SLC7A8: (cell type enhanced, 395.7 nCPM)
- ZNF311: (cell type enhanced, 3.1 nCPM)
- ZNF568: (cell type enhanced, 40.5 nCPM)
- ZNF546: (cell type enhanced, 18.6 nCPM)
- LSM14A: (cell type enhanced, 193.8 nCPM)
- KBTBD11: (cell type enhanced, 42.1 nCPM)
- OR2T6: (cell type enriched, 5.7 nCPM)
- SMIM17: (cell type enhanced, 3.4 nCPM)
- ZNF502 (zinc finger protein 502): (cell type enhanced, 6.5 nCPM)
- NT5E: (cell type enhanced, 70.5 nCPM)
- INF2: (cell type enhanced, 147.9 nCPM)
- DYRK1B: (cell type enhanced, 10.8 nCPM)
- NBPF26: (cell type enhanced, 49.6 nCPM)
- PDLIM2 (PDZ and LIM domain 2): (cell type enhanced, 11.6 nCPM)
- ZNF780B: (cell type enhanced, 94.5 nCPM)
- PDCD6: (cell type enhanced, 56.3 nCPM)
- PPM1B: (cell type enhanced, 112.8 nCPM)
- ZNF345: (cell type enhanced, 61.2 nCPM)
- PDGFRB: (cell type enhanced, 190.2 nCPM)
- ARHGEF26: (group enriched, 836.0 nCPM)
- GTF2H1: (cell type enhanced, 53.2 nCPM)
- ARRB1: (cell type enhanced, 279.0 nCPM)
- MLXIP: (cell type enhanced, 119.0 nCPM)
- PHRF1: (cell type enhanced, 26.6 nCPM)
- NOX5: (cell type enhanced, 4.4 nCPM)
- AC011043.1: (cell type enhanced, 8.5 nCPM)
- HSPA1L: (cell type enhanced, 1.5 nCPM)
- CCPG1 (cell cycle progression 1): (cell type enhanced, 101.7 nCPM)
- NXPH2: (cell type enhanced, 27.6 nCPM)
- VXN: (cell type enhanced, 9.3 nCPM)
- PAOX: (group enriched, 3.6 nCPM)
- MDFIC: (cell type enhanced, 239.5 nCPM)
- IQSEC2: (cell type enhanced, 267.4 nCPM)
- RGL2: (cell type enhanced, 19.9 nCPM)
- AADACL4: (cell type enriched, 19.6 nCPM)
- ARMH4: (cell type enhanced, 1276.0 nCPM)
- LIMS2: (cell type enhanced, 104.0 nCPM)
- ATOH8: (cell type enhanced, 66.6 nCPM)
- GAL3ST2: (cell type enhanced, 7.2 nCPM)
- ZFTRAF1 (zinc finger TRAF-type and ring finger containing 1): (cell type enhanced, 25.6 nCPM)
- THTPA: (cell type enhanced, 3.9 nCPM)
- SHISA6: (cell type enhanced, 154.1 nCPM)
- MRNIP: (cell type enhanced, 22.7 nCPM)
- PRRC2A: (cell type enhanced, 52.9 nCPM)
- CLEC18C: (cell type enhanced, 2.8 nCPM)
- POLR2A: (cell type enhanced, 65.6 nCPM)
- TSHZ1: (cell type enhanced, 181.2 nCPM)
- IGF1R: (cell type enhanced, 1295.1 nCPM)
- GPR173: (cell type enhanced, 76.4 nCPM)
- FAM20C: (cell type enhanced, 99.9 nCPM)
- KANK1: (cell type enhanced, 2505.6 nCPM)
- TIMM22: (cell type enhanced, 10.1 nCPM)
- LRRC55: (cell type enhanced, 1.0 nCPM)
- BCAR3: (cell type enhanced, 337.6 nCPM)
- ANXA2R: (cell type enhanced, 1.3 nCPM)
- RASSF7: (cell type enhanced, 45.9 nCPM)
- LCNL1: (cell type enhanced, 47.2 nCPM)
- KRTAP10-4: (cell type enhanced, 2.3 nCPM)
- ATP10A: (cell type enriched, 2438.8 nCPM)
- ZNF836: (cell type enhanced, 6.7 nCPM)
- NBPF9: (cell type enhanced, 39.5 nCPM)
- HOXC4: (cell type enhanced, 18.3 nCPM)
- HPS5: (cell type enhanced, 95.2 nCPM)
- PICALM: (cell type enhanced, 1194.0 nCPM)
- RIGI: (cell type enhanced, 31.2 nCPM)
- PTP4A3: (cell type enhanced, 11.1 nCPM)
- BACH1: (cell type enhanced, 816.6 nCPM)
- CHI3L1: (cell type enhanced, 152.5 nCPM)
- GRK3: (cell type enhanced, 311.3 nCPM)
- GPHN: (cell type enhanced, 1784.5 nCPM)
- FOXC1: (cell type enhanced, 201.8 nCPM)
- FOXD2: (cell type enhanced, 33.3 nCPM)
- ENSG00000254692: (group enriched, 18.6 nCPM)
- ZNF497: (cell type enhanced, 7.5 nCPM)
- COX15: (cell type enhanced, 24.5 nCPM)
- CASZ1: (cell type enhanced, 297.6 nCPM)
- ARHGEF3: (cell type enhanced, 1579.6 nCPM)
- EXPH5: (cell type enhanced, 908.0 nCPM)
- VARS2: (cell type enhanced, 9.3 nCPM)
- CCN2: (cell type enhanced, 979.7 nCPM)
- PYCR3: (cell type enhanced, 2.1 nCPM)
- CLEC3A: (cell type enhanced, 9.3 nCPM)
- CCR6: (cell type enhanced, 1.8 nCPM)
- PLCE1: (cell type enriched, 2511.8 nCPM)
- ZNRF3: (cell type enhanced, 1195.5 nCPM)
- DDN: (cell type enriched, 117.2 nCPM)
- PVR: (cell type enhanced, 48.0 nCPM)
- RXRB: (cell type enhanced, 11.6 nCPM)
- PTPRD: (cell type enhanced, 2179.7 nCPM)
- AKT3: (cell type enhanced, 963.7 nCPM)
- APBA1: (cell type enhanced, 203.9 nCPM)
- LONRF1: (cell type enhanced, 86.5 nCPM)
- DCDC2C: (cell type enhanced, 31.5 nCPM)
- TLCD2: (cell type enhanced, 6.2 nCPM)
- AGAP4: (cell type enhanced, 39.0 nCPM)
- KCNH3: (cell type enhanced, 22.7 nCPM)
- RIPOR1: (cell type enriched, 771.5 nCPM)
- TRIM26: (cell type enhanced, 30.5 nCPM)
- PYURF: (group enriched, 9.3 nCPM)
- ERMARD: (cell type enhanced, 46.2 nCPM)
- RRN3: (cell type enhanced, 26.8 nCPM)
- SPOCK2: (cell type enhanced, 501.7 nCPM)
- AGPAT1 (1-acylglycerol-3-phosphate O-acyltransferase 1): (cell type enhanced, 9.5 nCPM)
- RASSF8: (cell type enhanced, 604.0 nCPM)
- TNS2: (cell type enhanced, 129.6 nCPM)
- AFAP1L2: (cell type enhanced, 126.7 nCPM)
- MED27: (cell type enhanced, 318.0 nCPM)
- ZNF676: (cell type enhanced, 12.9 nCPM)
- GPSM1: (cell type enhanced, 132.9 nCPM)
- LOXL1: (cell type enhanced, 58.8 nCPM)
- CCDC180: (cell type enhanced, 26.1 nCPM)
- AGAP6: (cell type enhanced, 40.0 nCPM)
- SRGAP2B: (group enriched, 733.0 nCPM)
- FRMD1: (group enriched, 166.0 nCPM)
- ARHGAP17: (cell type enhanced, 74.3 nCPM)
- ASPRV1: (cell type enhanced, 1.8 nCPM)
- PCOLCE2: (cell type enhanced, 521.1 nCPM)
- PTPRO: (cell type enriched, 8870.9 nCPM)
- PBX2: (cell type enhanced, 47.0 nCPM)
- IP6K3: (group enriched, 48.5 nCPM)
- TENM2: (cell type enhanced, 873.2 nCPM)
- CMTR2: (cell type enhanced, 20.4 nCPM)
- ENSG00000276302: (cell type enhanced, 3.1 nCPM)
- NPHS2: (cell type enriched, 2016.5 nCPM)
- TMC1: (cell type enhanced, 95.8 nCPM)
- FLT4: (cell type enhanced, 47.2 nCPM)
- ZNF16: (cell type enhanced, 38.2 nCPM)
- ARHGEF25: (cell type enhanced, 3.4 nCPM)
- DHRS4L2: (cell type enhanced, 10.1 nCPM)
- NIPA1: (cell type enhanced, 24.3 nCPM)
- WWOX: (cell type enhanced, 2770.2 nCPM)
- ADAMTS9: (cell type enhanced, 1242.5 nCPM)
- TAP1: (cell type enhanced, 15.7 nCPM)
- ARMCX5: (group enriched, 3.6 nCPM)
- MYLK3: (cell type enhanced, 72.3 nCPM)
- RHOA: (cell type enhanced, 78.2 nCPM)
- LRRC2: (cell type enhanced, 551.8 nCPM)
- SULT1A1: (cell type enhanced, 51.6 nCPM)
- PILRB: (cell type enhanced, 47.0 nCPM)
- SAMD11: (cell type enhanced, 38.2 nCPM)
- MOSMO: (cell type enhanced, 94.7 nCPM)
- DACH2: (group enriched, 847.1 nCPM)
- HERC2 (HECT and RLD domain containing E3 ubiquitin protein ligase 2): (cell type enhanced, 188.9 nCPM)
- APLN: (cell type enhanced, 17.6 nCPM)
- ASNS: (cell type enhanced, 17.3 nCPM)
- TEAD1: (cell type enhanced, 959.4 nCPM)
- CTIF: (cell type enhanced, 52.1 nCPM)
- JHY: (cell type enhanced, 76.9 nCPM)
- SPOUT1: (cell type enhanced, 8.8 nCPM)
- TPD52L2: (cell type enhanced, 24.0 nCPM)
- TCAF2: (cell type enhanced, 20.9 nCPM)
- CEP43 (centrosomal protein 43): (cell type enhanced, 67.1 nCPM)
- ENSG00000270249: (cell type enhanced, 1.0 nCPM)
- KCNA1: (cell type enhanced, 1.3 nCPM)
- CHST1: (cell type enhanced, 24.8 nCPM)
- DHFR: (cell type enhanced, 325.7 nCPM)
- TPTE: (cell type enhanced, 3.1 nCPM)
- GRK5: (cell type enhanced, 420.4 nCPM)
- SACK1H: (group enriched, 8.3 nCPM)
- CTSO: (cell type enhanced, 15.7 nCPM)
- SERF1B: (cell type enhanced, 1.0 nCPM)
- A1BG (alpha-1-B glycoprotein): (cell type enhanced, 7.7 nCPM)
- PDE7B: (cell type enhanced, 906.7 nCPM)
- DUS4L: (cell type enhanced, 8.3 nCPM)
- SMCO3: (group enriched, 11.4 nCPM)
- ITGB5: (cell type enhanced, 308.9 nCPM)
- PTPN21: (cell type enhanced, 166.5 nCPM)
- HNRNPA1L2: (cell type enhanced, 2.1 nCPM)
- BMP7: (cell type enhanced, 103.2 nCPM)
- PDXDC1: (cell type enhanced, 194.9 nCPM)
- GPC6: (cell type enhanced, 2171.1 nCPM)
- WHR1: (cell type enhanced, 13.7 nCPM)
- WASL: (cell type enhanced, 368.1 nCPM)
- CHRNB1: (cell type enhanced, 2.8 nCPM)
- IQGAP2: (cell type enhanced, 1896.0 nCPM)
- NPIPA8: (cell type enhanced, 2.3 nCPM)
- ENSG00000259066: (cell type enhanced, 3.4 nCPM)
- SLC16A10: (cell type enhanced, 374.8 nCPM)
- TESK2: (cell type enhanced, 11.6 nCPM)
- MGAT5: (cell type enhanced, 1512.5 nCPM)
- REXO4: (cell type enhanced, 15.0 nCPM)
- CBLB: (cell type enhanced, 2392.1 nCPM)
- HDAC8: (cell type enhanced, 204.7 nCPM)
- DUSP14: (cell type enhanced, 7.2 nCPM)
- CSPP1 (centrosome and spindle pole associated protein 1): (cell type enhanced, 559.6 nCPM)
- METTL24: (cell type enhanced, 80.3 nCPM)
- KYAT1 (kynurenine aminotransferase 1): (cell type enhanced, 79.5 nCPM)
- RNF187: (cell type enhanced, 17.3 nCPM)
- XKR4 (XK related 4): (cell type enhanced, 402.1 nCPM)
- PSEN2: (cell type enhanced, 8.3 nCPM)
- THSD7A: (cell type enhanced, 2271.3 nCPM)
- SYNPO: (cell type enhanced, 144.0 nCPM)
- SNX25: (cell type enhanced, 793.1 nCPM)
- INTS3: (cell type enhanced, 100.1 nCPM)
- UNC5C: (cell type enhanced, 966.3 nCPM)
- HNRNPL: (cell type enhanced, 52.4 nCPM)
- ZNF496: (cell type enhanced, 77.2 nCPM)
- TRIM73: (cell type enhanced, 13.7 nCPM)
- NPIPB3: (cell type enhanced, 4.9 nCPM)
- FOXC2: (cell type enhanced, 23.2 nCPM)
- LNX2: (cell type enhanced, 243.9 nCPM)
- NUDCD1: (cell type enhanced, 108.9 nCPM)
- CDR2: (cell type enhanced, 124.4 nCPM)
- GLS: (cell type enhanced, 820.8 nCPM)
- BCAR1: (cell type enhanced, 48.3 nCPM)
- FYN: (cell type enhanced, 1092.5 nCPM)
- ITGAV: (cell type enhanced, 947.0 nCPM)
- ZNF512: (group enriched, 51.1 nCPM)
- NPIPB13: (cell type enhanced, 15.2 nCPM)
- SYT9: (cell type enhanced, 110.7 nCPM)
- GPR161: (cell type enhanced, 36.1 nCPM)
- PLEKHG1: (cell type enhanced, 302.0 nCPM)
- ZNF500: (cell type enhanced, 18.1 nCPM)
- RYR3: (cell type enhanced, 1227.5 nCPM)
- IQCJ-SCHIP1 (IQCJ-SCHIP1 readthrough): (cell type enhanced, 2998.9 nCPM)
- RAET1E: (cell type enhanced, 37.9 nCPM)
- KIRREL1: (cell type enriched, 774.6 nCPM)
- TNFRSF8: (cell type enhanced, 12.9 nCPM)
- MRPL45: (cell type enhanced, 29.7 nCPM)
- NPIPA9: (cell type enhanced, 2.3 nCPM)
- EFCAB13: (cell type enhanced, 268.9 nCPM)
- GPRASP3: (cell type enhanced, 20.1 nCPM)
- FAT4 (FAT atypical cadherin 4): (cell type enhanced, 54.2 nCPM)
- COL4A5 (collagen type IV alpha 5 chain): (cell type enhanced, 413.0 nCPM)
- LRP6: (cell type enhanced, 100.1 nCPM)
- NLRP14: (cell type enhanced, 4.6 nCPM)
- UTP14C: (group enriched, 13.9 nCPM)
- UNC5D (unc-5 netrin receptor D): (cell type enhanced, 376.6 nCPM)
- RNF5: (cell type enhanced, 5.7 nCPM)
- MYO1D: (cell type enhanced, 1064.9 nCPM)
- NKD1: (cell type enriched, 438.0 nCPM)
- ARL17A: (cell type enhanced, 28.1 nCPM)
- RAPGEF3: (cell type enhanced, 190.0 nCPM)
- SEMA7A: (cell type enhanced, 3.4 nCPM)
- MINAR2: (cell type enhanced, 14.7 nCPM)
- RHOBTB2: (cell type enhanced, 89.3 nCPM)
- MRPS12: (cell type enhanced, 5.7 nCPM)
- MLLT6: (cell type enhanced, 67.6 nCPM)
- MARF1: (cell type enhanced, 60.4 nCPM)
- CENATAC: (cell type enhanced, 70.7 nCPM)
- C1GALT1C1: (cell type enhanced, 4.9 nCPM)
- LRRC61: (cell type enhanced, 6.7 nCPM)
- SMAD6: (cell type enhanced, 219.1 nCPM)
- TGFBR3: (cell type enhanced, 1800.2 nCPM)
- CDC14A: (cell type enhanced, 1893.4 nCPM)
- SLC22A2: (cell type enhanced, 10.6 nCPM)
- MIB1: (cell type enhanced, 526.0 nCPM)
- SFMBT2: (cell type enhanced, 1000.7 nCPM)
- PRKACA: (cell type enhanced, 16.3 nCPM)
- SPNS1: (cell type enhanced, 13.4 nCPM)
- MRPS18B: (cell type enhanced, 10.6 nCPM)
- BICD1: (cell type enhanced, 499.2 nCPM)
- NAGLU: (group enriched, 21.4 nCPM)
- GLS2: (group enriched, 7.5 nCPM)
- CCDC85C: (cell type enhanced, 127.0 nCPM)
- ARHGEF17: (cell type enhanced, 79.8 nCPM)
- PHACTR4: (cell type enhanced, 753.1 nCPM)
- DLL1: (cell type enhanced, 12.1 nCPM)
- ANKRD33B: (cell type enhanced, 658.4 nCPM)
- PLGLB1 (plasminogen like B1): (cell type enhanced, 21.4 nCPM)
- FGFR4: (cell type enhanced, 43.1 nCPM)
- SRGAP1: (cell type enhanced, 1387.8 nCPM)
- ZFYVE9: (cell type enhanced, 343.3 nCPM)
- MAZ: (cell type enhanced, 13.9 nCPM)
- EEFSEC: (cell type enhanced, 52.4 nCPM)
- PRKAG1: (cell type enhanced, 32.0 nCPM)
- DPP6: (cell type enhanced, 3210.5 nCPM)
- QRICH1: (cell type enhanced, 61.9 nCPM)
- VSTM5: (cell type enhanced, 10.1 nCPM)
- CNIH3: (cell type enhanced, 112.0 nCPM)
- PEX26: (cell type enhanced, 21.9 nCPM)
- AGAP5: (cell type enhanced, 13.7 nCPM)
- TCAF1: (cell type enhanced, 77.7 nCPM)
- MUTYH: (cell type enhanced, 7.7 nCPM)
- ZNF852: (cell type enhanced, 7.7 nCPM)
- CERS6: (cell type enhanced, 1192.2 nCPM)
- ZSWIM4: (cell type enhanced, 13.4 nCPM)
- ZBTB22: (cell type enhanced, 3.6 nCPM)
- TSPEAR: (cell type enhanced, 68.4 nCPM)
- GTF2IRD2: (cell type enhanced, 38.5 nCPM)
- NPIPB5: (group enriched, 70.5 nCPM)
- MYBPHL: (cell type enhanced, 4.6 nCPM)
- PDZD7: (cell type enhanced, 16.8 nCPM)
- PHF21B: (cell type enhanced, 265.6 nCPM)
- THNSL1: (cell type enhanced, 5.2 nCPM)
- CPEB1: (cell type enhanced, 44.7 nCPM)
- PTH1R: (cell type enhanced, 1120.4 nCPM)
- FAM180A: (group enriched, 126.5 nCPM)
- GPRASP1: (cell type enhanced, 12.4 nCPM)
- F5: (cell type enhanced, 90.9 nCPM)
- NAIP: (cell type enhanced, 99.1 nCPM)
- DET1: (cell type enhanced, 32.8 nCPM)
- PRKAR2B: (cell type enhanced, 247.8 nCPM)
- PARD3: (cell type enhanced, 2848.1 nCPM)
- LGR4: (cell type enhanced, 677.0 nCPM)
- HILPDA: (cell type enhanced, 8.3 nCPM)
- PCED1B: (cell type enhanced, 631.1 nCPM)
- CNTNAP4: (cell type enhanced, 1.0 nCPM)
- RFX1: (cell type enhanced, 22.2 nCPM)
- VTI1A: (cell type enriched, 3174.9 nCPM)
- PTGER4: (cell type enhanced, 143.8 nCPM)
- ENSG00000283809: (cell type enhanced, 1.5 nCPM)
- RPH3AL: (cell type enhanced, 74.1 nCPM)
- MYMK (myomaker, myoblast fusion factor): (cell type enhanced, 1.8 nCPM)
- ITGA1: (cell type enhanced, 287.8 nCPM)
- CASP8AP2: (cell type enhanced, 49.0 nCPM)
- COL4A4: (cell type enhanced, 1080.7 nCPM)
- MARCOL: (cell type enhanced, 9.3 nCPM)
- FRMD3 (FERM domain containing 3): (cell type enhanced, 1018.5 nCPM)
- CRIM1 (cysteine rich transmembrane BMP regulator 1): (cell type enhanced, 1935.2 nCPM)
- NTNG1: (cell type enriched, 3414.9 nCPM)
- TANC1: (cell type enhanced, 807.6 nCPM)
- CLEC16A: (cell type enhanced, 588.2 nCPM)
- GBA1: (cell type enhanced, 13.2 nCPM)
- PRKD1: (cell type enhanced, 722.7 nCPM)
- MRPS6: (cell type enhanced, 84.9 nCPM)
- ADAMTS13: (cell type enhanced, 6.5 nCPM)
- FOXN4: (cell type enhanced, 5.2 nCPM)
- OGFOD2: (cell type enhanced, 5.9 nCPM)
- ZBED11: (cell type enhanced, 36.1 nCPM)
- STPG2: (cell type enhanced, 240.5 nCPM)
- GABBR1: (cell type enhanced, 67.1 nCPM)
- MED22: (cell type enhanced, 10.1 nCPM)
- SULF2: (cell type enhanced, 423.3 nCPM)
- ARHGAP23: (cell type enhanced, 87.5 nCPM)
- TCF21: (cell type enhanced, 124.7 nCPM)
- CTDSPL: (cell type enhanced, 1302.4 nCPM)
- CA10: (cell type enhanced, 1028.5 nCPM)
- TNK1: (cell type enhanced, 1.3 nCPM)
- MYO1E (myosin IE): (cell type enhanced, 1858.6 nCPM)
- VPS52: (cell type enhanced, 21.2 nCPM)
- LSMEM1: (cell type enhanced, 5.9 nCPM)
- SGIP1: (cell type enhanced, 819.5 nCPM)
- LMX1B: (cell type enhanced, 268.7 nCPM)
- RAMP3: (cell type enhanced, 87.0 nCPM)
- AGAP9: (cell type enhanced, 41.8 nCPM)
- NDE1: (cell type enhanced, 27.9 nCPM)
- TMEM200C: (cell type enhanced, 36.1 nCPM)
- CLDN23: (cell type enhanced, 1.0 nCPM)
- CNTN4: (cell type enhanced, 677.0 nCPM)
- PARD3B: (cell type enhanced, 4928.4 nCPM)
- PCMTD2: (cell type enhanced, 186.3 nCPM)
- CHRFAM7A: (group enriched, 5.9 nCPM)
- TMSB4Y (thymosin beta 4 Y-linked): (cell type enhanced, 1.5 nCPM)
- ENSG00000251357: (cell type enhanced, 2.1 nCPM)
- VASN: (cell type enhanced, 96.0 nCPM)
